Organism: Drosophila melanogaster
Source: FlyEnrichr library GO Biological Process GeneRIF Predicted zscore
Set type: genes predicted for the term from their co-expression with genes already linked to it

Genes (55):
Naa15-16, lin, bin3, dx, Nup358, Chd1, btz, H, east, Su(z)12, Scm, mld, sktl, Nup153, trr, Hira, srl, yem, pps, msk, wge, POSH, msps, woc, Girdin,
nito, Polr2A, pcm, RhoGEF2, Khc, Wdr24, Uba1, rod, BRWD3, rno, Sym, Nup154, l(3)mbt, cnk, Sos, mus101, rig, Nup98-96, Capr, mei-41, Rok, hop, Rbf, Ranbp21, mop,
Dcr-1, Bap170, enok, pds5, Ge-1

Set: TORC2 signaling (GO:0038203)
